Organism: Homo sapiens
Source: Harmonizome dataset GO Biological Process Annotations 2025
Set type: biological process
Association: gene-biological process associations from curated gene annotations
Measurement: association by literature curation

Genes (4):
- CDKN1B (cyclin dependent kinase inhibitor 1B)
- CDKN2D (cyclin dependent kinase inhibitor 2D)
- SH3GLB1 (SH3 domain containing GRB2 like, endophilin B1)
- TP53INP1 (tumor protein p53 inducible nuclear protein 1)

Gene list: autophagic cell death
A form of programmed cell death that is accompanied by macroautophagy, which is characterized by the sequestration of cytoplasmic material within autophagosomes for bulk degradation by lysosomes. Autophagic cell death is characterized by lack of chromatin condensation, massive vacuolization of the cytoplasm, and accumulation of (double-membraned) autophagic vacuoles, with little or no uptake by phagocytic cells. (Gene Ontology, GO_0048102)
Link: http://amigo.geneontology.org/amigo/term/GO:0048102
